decreased cd8-positive, alpha-beta t cell number
Mus musculus (genes given as human orthologs), Harmonizome dataset MPO Gene-Phenotype Associations

reduction in the number of the regulatory subset of T lymphocytes that are involved in MHC class I restricted interactions (Mammalian Phenotype Ontology, MP_0008079)

Link: http://www.informatics.jax.org/searches/Phat.cgi?id=MP:0008079
Set type: phenotype
Association: gene-phenotype associations from phenotyping studies of knockout mice
Measurement: association by various assays depending on phenotype

Genes (131):
ACP2, ARHGEF6, ARL4D, ATM, B2M, BCL2, BCLAF1, CADM1, CCR1, CCR6, CD247, CD274, CD3D, CD3E, CD3G, CD70, CD8A, CD8B, CDK6, CLEC10A, CORO1A, CXCL10, CYLD, DCLRE1C, DGKZ,
DIAPH1, DLL1, DOCK2, DOCK8, ELK4, ESR1, ETS1, FAS, GCLC, GIMAP1-GIMAP5, GPER1, GRAP2, HAX1, HCST, HIVEP2, HLA-A, HLA-DQB1, ID2, IFNGR1, IGHM, IL15, IL15RA, IL2RB, IL2RG, IL7R,
IRF1, ITGAL, ITK, ITPKB, JAK3, KAZN, KDELR1, KMT5B, LAIR1, LAT, LBR, LCK, LCP2, LIG4, LRFN2, MAVS, MCL1, MMP19, MSI2, NCAPH2, NCKAP1L, NCR1, NDST3, NFKBIA, NLRC5,
NPY1R, NR1D2, NR3C1, P2RX5, PAX1, PBX1, PDCD1, PDCD1LG2, PEDS1, PIK3CG, PLA2G10, PNP, PPM1D, PRKCH, PRKCQ, PRKDC, PRSS50, PSMB10, PSMB11, PSMB9, PTPRC, RAG1, RAG2, RASA3, RASGRP1,
RASSF2, RBBP7, RHOH, RNF8, RORC, RPL22, RUVBL2, SGMS1, SGPL1, SIRT1, SIT1, SPI1, SPNS2, ST8SIA1, STAT5B, STK4, TAP1, TAP2, TAPBP, TCF7, TESPA1, THEMIS, TICAM1, TPP2, TXNIP,
VAV1, ZAP70, ZBTB1, ZBTB7B, ZEB1, ZNF335
